Bone
Homo sapiens, miEAA, TransmiR Tissues precursor

microRNAs (1110):
hsa-let-7a-2, hsa-let-7a-3, hsa-let-7b, hsa-let-7c, hsa-let-7f-2, hsa-let-7g, hsa-let-7i, hsa-mir-1-1, hsa-mir-100, hsa-mir-101-1, hsa-mir-101-2, hsa-mir-10392, hsa-mir-10393, hsa-mir-10394, hsa-mir-10396a, hsa-mir-10397, hsa-mir-10398, hsa-mir-10399, hsa-mir-103a-1, hsa-mir-103a-2, hsa-mir-10400, hsa-mir-10522, hsa-mir-10523, hsa-mir-10525, hsa-mir-10526,
hsa-mir-10527, hsa-mir-106b, hsa-mir-107, hsa-mir-10a, hsa-mir-11181, hsa-mir-11399, hsa-mir-11401, hsa-mir-1178, hsa-mir-1179, hsa-mir-1180, hsa-mir-1181, hsa-mir-1182, hsa-mir-1185-1, hsa-mir-1185-2, hsa-mir-1199, hsa-mir-1200, hsa-mir-1202, hsa-mir-1204, hsa-mir-1205, hsa-mir-1206, hsa-mir-1207, hsa-mir-1208, hsa-mir-12114, hsa-mir-12116, hsa-mir-12117,
hsa-mir-12119, hsa-mir-12121, hsa-mir-12122, hsa-mir-12124, hsa-mir-12125, hsa-mir-12127, hsa-mir-12128, hsa-mir-12130, hsa-mir-12132, hsa-mir-12133, hsa-mir-12136, hsa-mir-1224, hsa-mir-1225, hsa-mir-1226, hsa-mir-1227, hsa-mir-1228, hsa-mir-1229, hsa-mir-122b, hsa-mir-1233-2, hsa-mir-1234, hsa-mir-1236, hsa-mir-1237, hsa-mir-1238, hsa-mir-1243, hsa-mir-1244-1,
hsa-mir-1244-4, hsa-mir-1245a, hsa-mir-1245b, hsa-mir-1247, hsa-mir-1248, hsa-mir-1249, hsa-mir-1250, hsa-mir-1252, hsa-mir-1255a, hsa-mir-1255b-2, hsa-mir-1256, hsa-mir-125b-1, hsa-mir-125b-2, hsa-mir-126, hsa-mir-1260b, hsa-mir-1267, hsa-mir-1268b, hsa-mir-127, hsa-mir-1271, hsa-mir-1272, hsa-mir-1273c, hsa-mir-1276, hsa-mir-1277, hsa-mir-1278, hsa-mir-128-1,
hsa-mir-1281, hsa-mir-1282, hsa-mir-1284, hsa-mir-1285-1, hsa-mir-1286, hsa-mir-1287, hsa-mir-1288, hsa-mir-129-1, hsa-mir-129-2, hsa-mir-1290, hsa-mir-1292, hsa-mir-1294, hsa-mir-1296, hsa-mir-1299, hsa-mir-1301, hsa-mir-1302-10, hsa-mir-1302-11, hsa-mir-1302-2, hsa-mir-1302-3, hsa-mir-1302-5, hsa-mir-1302-7, hsa-mir-1302-9, hsa-mir-1304, hsa-mir-1306, hsa-mir-1307,
hsa-mir-130a, hsa-mir-132, hsa-mir-1322, hsa-mir-1324, hsa-mir-133a-2, hsa-mir-1343, hsa-mir-135b, hsa-mir-137, hsa-mir-138-1, hsa-mir-139, hsa-mir-140, hsa-mir-141, hsa-mir-143, hsa-mir-145, hsa-mir-1469, hsa-mir-146a, hsa-mir-1470, hsa-mir-147b, hsa-mir-148b, hsa-mir-149, hsa-mir-150, hsa-mir-151a, hsa-mir-152, hsa-mir-153-1, hsa-mir-1537,
hsa-mir-1538, hsa-mir-1539, hsa-mir-155, hsa-mir-1587, hsa-mir-15a, hsa-mir-15b, hsa-mir-16-1, hsa-mir-16-2, hsa-mir-17, hsa-mir-181a-2, hsa-mir-181b-2, hsa-mir-181c, hsa-mir-181d, hsa-mir-1825, hsa-mir-185, hsa-mir-186, hsa-mir-188, hsa-mir-18a, hsa-mir-1908, hsa-mir-1909, hsa-mir-190a, hsa-mir-190b, hsa-mir-191, hsa-mir-1910, hsa-mir-1913,
hsa-mir-1914, hsa-mir-1915, hsa-mir-192, hsa-mir-193a, hsa-mir-193b, hsa-mir-194-1, hsa-mir-194-2, hsa-mir-195, hsa-mir-196a-1, hsa-mir-196a-2, hsa-mir-196b, hsa-mir-1972-1, hsa-mir-1976, hsa-mir-199a-1, hsa-mir-199a-2, hsa-mir-19a, hsa-mir-19b-1, hsa-mir-200c, hsa-mir-205, hsa-mir-2052, hsa-mir-20a, hsa-mir-21, hsa-mir-210, hsa-mir-2116, hsa-mir-2117,
hsa-mir-212, hsa-mir-214, hsa-mir-215, hsa-mir-216a, hsa-mir-218-1, hsa-mir-218-2, hsa-mir-219a-1, hsa-mir-22, hsa-mir-221, hsa-mir-222, hsa-mir-224, hsa-mir-2277, hsa-mir-2278, hsa-mir-2355, hsa-mir-2392, hsa-mir-23a, hsa-mir-23b, hsa-mir-24-1, hsa-mir-24-2, hsa-mir-25, hsa-mir-2682, hsa-mir-26a-1, hsa-mir-26b, hsa-mir-27a, hsa-mir-27b,
hsa-mir-28, hsa-mir-2861, hsa-mir-2909, hsa-mir-296, hsa-mir-298, hsa-mir-29a, hsa-mir-29b-1, hsa-mir-29b-2, hsa-mir-29c, hsa-mir-301a, hsa-mir-3064, hsa-mir-3065, hsa-mir-3085, hsa-mir-30b, hsa-mir-30c-1, hsa-mir-30d, hsa-mir-30e, hsa-mir-3115, hsa-mir-3116-1, hsa-mir-3116-2, hsa-mir-3121, hsa-mir-3122, hsa-mir-3124, hsa-mir-3125, hsa-mir-3126,
hsa-mir-3128, hsa-mir-3130-1, hsa-mir-3130-2, hsa-mir-3131, hsa-mir-3132, hsa-mir-3135a, hsa-mir-3136, hsa-mir-3137, hsa-mir-3138, hsa-mir-3140, hsa-mir-3141, hsa-mir-3142, hsa-mir-3143, hsa-mir-3146, hsa-mir-3153, hsa-mir-3155a, hsa-mir-3155b, hsa-mir-3156-2, hsa-mir-3157, hsa-mir-3158-1, hsa-mir-3158-2, hsa-mir-3160-1, hsa-mir-3162, hsa-mir-3163, hsa-mir-3164,
hsa-mir-3165, hsa-mir-3167, hsa-mir-3168, hsa-mir-3170, hsa-mir-3174, hsa-mir-3175, hsa-mir-3176, hsa-mir-3177, hsa-mir-3178, hsa-mir-3179-1, hsa-mir-3179-2, hsa-mir-3179-3, hsa-mir-3179-4, hsa-mir-3180-1, hsa-mir-3180-2, hsa-mir-3180-3, hsa-mir-3180-5, hsa-mir-3183, hsa-mir-3184, hsa-mir-3185, hsa-mir-3188, hsa-mir-3189, hsa-mir-3191, hsa-mir-3193, hsa-mir-3194,
hsa-mir-3196, hsa-mir-3198-2, hsa-mir-3199-2, hsa-mir-3201, hsa-mir-3202-1, hsa-mir-320a, hsa-mir-320b-2, hsa-mir-320c-1, hsa-mir-320e, hsa-mir-326, hsa-mir-330, hsa-mir-335, hsa-mir-337, hsa-mir-339, hsa-mir-33a, hsa-mir-33b, hsa-mir-340, hsa-mir-342, hsa-mir-345, hsa-mir-346, hsa-mir-34a, hsa-mir-34b, hsa-mir-34c, hsa-mir-3529, hsa-mir-3605,
hsa-mir-3609, hsa-mir-3610, hsa-mir-3611, hsa-mir-3613, hsa-mir-3614, hsa-mir-3615, hsa-mir-3616, hsa-mir-3618, hsa-mir-3619, hsa-mir-362, hsa-mir-3620, hsa-mir-3648-2, hsa-mir-3649, hsa-mir-3650, hsa-mir-3651, hsa-mir-3652, hsa-mir-3654, hsa-mir-3655, hsa-mir-3658, hsa-mir-365a, hsa-mir-3663, hsa-mir-3664, hsa-mir-3666, hsa-mir-3671, hsa-mir-3675,
hsa-mir-3677, hsa-mir-3678, hsa-mir-3680-1, hsa-mir-3680-2, hsa-mir-3684, hsa-mir-3686, hsa-mir-3689a, hsa-mir-3689b, hsa-mir-3689c, hsa-mir-3689d-1, hsa-mir-3689d-2, hsa-mir-3689e, hsa-mir-3689f, hsa-mir-3692, hsa-mir-3714, hsa-mir-374a, hsa-mir-375, hsa-mir-378h, hsa-mir-378i, hsa-mir-381, hsa-mir-383, hsa-mir-3909, hsa-mir-3912, hsa-mir-3913-1, hsa-mir-3913-2,
hsa-mir-3914-1, hsa-mir-3914-2, hsa-mir-3922, hsa-mir-3923, hsa-mir-3925, hsa-mir-3926-1, hsa-mir-3928, hsa-mir-3939, hsa-mir-3940, hsa-mir-3941, hsa-mir-3942, hsa-mir-3943, hsa-mir-3960, hsa-mir-3972, hsa-mir-3975, hsa-mir-3978, hsa-mir-422a, hsa-mir-423, hsa-mir-425, hsa-mir-4251, hsa-mir-4254, hsa-mir-4256, hsa-mir-4257, hsa-mir-4258, hsa-mir-4260,
hsa-mir-4263, hsa-mir-4266, hsa-mir-4267, hsa-mir-4273, hsa-mir-4274, hsa-mir-4277, hsa-mir-4281, hsa-mir-4282, hsa-mir-4284, hsa-mir-4285, hsa-mir-4287, hsa-mir-4289, hsa-mir-4290, hsa-mir-4295, hsa-mir-4296, hsa-mir-4298, hsa-mir-4299, hsa-mir-4301, hsa-mir-4304, hsa-mir-4306, hsa-mir-4308, hsa-mir-431, hsa-mir-4313, hsa-mir-4315-1, hsa-mir-4315-2,
hsa-mir-4316, hsa-mir-4320, hsa-mir-4322, hsa-mir-4323, hsa-mir-4324, hsa-mir-4326, hsa-mir-433, hsa-mir-4420, hsa-mir-4421, hsa-mir-4422, hsa-mir-4425, hsa-mir-4434, hsa-mir-4435-1, hsa-mir-4435-2, hsa-mir-4436b-1, hsa-mir-4438, hsa-mir-4441, hsa-mir-4443, hsa-mir-4444-1, hsa-mir-4447, hsa-mir-4448, hsa-mir-4449, hsa-mir-4450, hsa-mir-4451, hsa-mir-4453,
hsa-mir-4458, hsa-mir-4466, hsa-mir-4467, hsa-mir-4469, hsa-mir-4470, hsa-mir-4472-1, hsa-mir-4473, hsa-mir-4474, hsa-mir-4476, hsa-mir-4477a, hsa-mir-4477b, hsa-mir-4478, hsa-mir-4479, hsa-mir-4481, hsa-mir-4482, hsa-mir-4485, hsa-mir-4488, hsa-mir-4489, hsa-mir-4492, hsa-mir-4494, hsa-mir-4495, hsa-mir-4496, hsa-mir-4498, hsa-mir-449a, hsa-mir-449b,
hsa-mir-449c, hsa-mir-4500, hsa-mir-4501, hsa-mir-4502, hsa-mir-4503, hsa-mir-4504, hsa-mir-4505, hsa-mir-4506, hsa-mir-4507, hsa-mir-4508, hsa-mir-4511, hsa-mir-4512, hsa-mir-4513, hsa-mir-4514, hsa-mir-4515, hsa-mir-4517, hsa-mir-4518, hsa-mir-4519, hsa-mir-452, hsa-mir-4520-1, hsa-mir-4520-2, hsa-mir-4521, hsa-mir-4522, hsa-mir-4525, hsa-mir-4526,
hsa-mir-4527, hsa-mir-4529, hsa-mir-4530, hsa-mir-4531, hsa-mir-4534, hsa-mir-4536-1, hsa-mir-4536-2, hsa-mir-4538, hsa-mir-4539, hsa-mir-454, hsa-mir-4540, hsa-mir-455, hsa-mir-4632, hsa-mir-4635, hsa-mir-4636, hsa-mir-4638, hsa-mir-4639, hsa-mir-4640, hsa-mir-4641, hsa-mir-4642, hsa-mir-4644, hsa-mir-4645, hsa-mir-4646, hsa-mir-4647, hsa-mir-4648,
hsa-mir-4650-1, hsa-mir-4650-2, hsa-mir-4651, hsa-mir-4652, hsa-mir-4654, hsa-mir-4655, hsa-mir-4657, hsa-mir-4658, hsa-mir-4659a, hsa-mir-4660, hsa-mir-4662b, hsa-mir-4663, hsa-mir-4664, hsa-mir-4666a, hsa-mir-4667, hsa-mir-4669, hsa-mir-4671, hsa-mir-4672, hsa-mir-4673, hsa-mir-4674, hsa-mir-4676, hsa-mir-4677, hsa-mir-4680, hsa-mir-4681, hsa-mir-4683,
hsa-mir-4685, hsa-mir-4686, hsa-mir-4687, hsa-mir-4688, hsa-mir-4690, hsa-mir-4691, hsa-mir-4695, hsa-mir-4698, hsa-mir-4706, hsa-mir-4707, hsa-mir-4709, hsa-mir-4710, hsa-mir-4712, hsa-mir-4713, hsa-mir-4714, hsa-mir-4716, hsa-mir-4721, hsa-mir-4722, hsa-mir-4723, hsa-mir-4724, hsa-mir-4726, hsa-mir-4727, hsa-mir-4728, hsa-mir-4729, hsa-mir-4730,
hsa-mir-4731, hsa-mir-4733, hsa-mir-4734, hsa-mir-4736, hsa-mir-4737, hsa-mir-4738, hsa-mir-4739, hsa-mir-4740, hsa-mir-4741, hsa-mir-4742, hsa-mir-4743, hsa-mir-4744, hsa-mir-4745, hsa-mir-4747, hsa-mir-4748, hsa-mir-4749, hsa-mir-4750, hsa-mir-4751, hsa-mir-4753, hsa-mir-4754, hsa-mir-4755, hsa-mir-4756, hsa-mir-4757, hsa-mir-4758, hsa-mir-4761,
hsa-mir-4762, hsa-mir-4763, hsa-mir-4764, hsa-mir-4765, hsa-mir-4766, hsa-mir-4769, hsa-mir-4771-1, hsa-mir-4771-2, hsa-mir-4772, hsa-mir-4773-1, hsa-mir-4773-2, hsa-mir-4774, hsa-mir-4779, hsa-mir-4781, hsa-mir-4782, hsa-mir-4783, hsa-mir-4784, hsa-mir-4785, hsa-mir-4793, hsa-mir-4794, hsa-mir-4796, hsa-mir-4798, hsa-mir-4799, hsa-mir-4802, hsa-mir-4803,
hsa-mir-4804, hsa-mir-483, hsa-mir-484, hsa-mir-486-1, hsa-mir-487b, hsa-mir-489, hsa-mir-491, hsa-mir-497, hsa-mir-4999, hsa-mir-499a, hsa-mir-5001, hsa-mir-5003, hsa-mir-5004, hsa-mir-5006, hsa-mir-5007, hsa-mir-5008, hsa-mir-5009, hsa-mir-500a, hsa-mir-500b, hsa-mir-501, hsa-mir-5010, hsa-mir-502, hsa-mir-5047, hsa-mir-505, hsa-mir-5087,
hsa-mir-5088, hsa-mir-5090, hsa-mir-5091, hsa-mir-5092, hsa-mir-5093, hsa-mir-5094, hsa-mir-513b, hsa-mir-5187, hsa-mir-5188, hsa-mir-5190, hsa-mir-5191, hsa-mir-5192, hsa-mir-5194, hsa-mir-521-1, hsa-mir-522, hsa-mir-532, hsa-mir-539, hsa-mir-544a, hsa-mir-544b, hsa-mir-545, hsa-mir-548a-3, hsa-mir-548aa-2, hsa-mir-548ac, hsa-mir-548ah, hsa-mir-548aj-2,
hsa-mir-548ak, hsa-mir-548al, hsa-mir-548aq, hsa-mir-548ar, hsa-mir-548at, hsa-mir-548av, hsa-mir-548aw, hsa-mir-548ax, hsa-mir-548ay, hsa-mir-548b, hsa-mir-548c, hsa-mir-548d-1, hsa-mir-548d-2, hsa-mir-548e, hsa-mir-548f-1, hsa-mir-548h-2, hsa-mir-548h-5, hsa-mir-548j, hsa-mir-548k, hsa-mir-548l, hsa-mir-548n, hsa-mir-548o-2, hsa-mir-548q, hsa-mir-548s, hsa-mir-548t,
hsa-mir-548u, hsa-mir-548v, hsa-mir-548x-2, hsa-mir-550a-2, hsa-mir-550a-3, hsa-mir-551a, hsa-mir-551b, hsa-mir-553, hsa-mir-554, hsa-mir-555, hsa-mir-556, hsa-mir-557, hsa-mir-5571, hsa-mir-5572, hsa-mir-558, hsa-mir-5581, hsa-mir-5584, hsa-mir-5585, hsa-mir-5586, hsa-mir-5587, hsa-mir-5588, hsa-mir-5589, hsa-mir-5591, hsa-mir-561, hsa-mir-562,
hsa-mir-567, hsa-mir-568, hsa-mir-5682, hsa-mir-5684, hsa-mir-5688, hsa-mir-5689, hsa-mir-5690, hsa-mir-5692a-1, hsa-mir-5692b, hsa-mir-5692c-2, hsa-mir-5694, hsa-mir-5696, hsa-mir-5697, hsa-mir-570, hsa-mir-5700, hsa-mir-5701-1, hsa-mir-5702, hsa-mir-5703, hsa-mir-5704, hsa-mir-5708, hsa-mir-571, hsa-mir-572, hsa-mir-575, hsa-mir-576, hsa-mir-577,
hsa-mir-578, hsa-mir-5787, hsa-mir-580, hsa-mir-581, hsa-mir-582, hsa-mir-583, hsa-mir-585, hsa-mir-586, hsa-mir-589, hsa-mir-590, hsa-mir-591, hsa-mir-592, hsa-mir-593, hsa-mir-595, hsa-mir-597, hsa-mir-598, hsa-mir-601, hsa-mir-604, hsa-mir-605, hsa-mir-606, hsa-mir-6068, hsa-mir-607, hsa-mir-6070, hsa-mir-6073, hsa-mir-6075,
hsa-mir-6076, hsa-mir-6077, hsa-mir-6079, hsa-mir-608, hsa-mir-6080, hsa-mir-6081, hsa-mir-6084, hsa-mir-609, hsa-mir-6090, hsa-mir-611, hsa-mir-612, hsa-mir-6124, hsa-mir-6125, hsa-mir-6126, hsa-mir-6129, hsa-mir-613, hsa-mir-6131, hsa-mir-6133, hsa-mir-614, hsa-mir-615, hsa-mir-616, hsa-mir-6165, hsa-mir-619, hsa-mir-621, hsa-mir-623,
hsa-mir-625, hsa-mir-627, hsa-mir-628, hsa-mir-629, hsa-mir-633, hsa-mir-634, hsa-mir-636, hsa-mir-637, hsa-mir-638, hsa-mir-639, hsa-mir-640, hsa-mir-641, hsa-mir-643, hsa-mir-644a, hsa-mir-646, hsa-mir-647, hsa-mir-648, hsa-mir-649, hsa-mir-6499, hsa-mir-6500, hsa-mir-6501, hsa-mir-6504, hsa-mir-6505, hsa-mir-6506, hsa-mir-6508,
hsa-mir-6509, hsa-mir-6511a-1, hsa-mir-6511a-2, hsa-mir-6511a-3, hsa-mir-6511b-1, hsa-mir-6512, hsa-mir-6513, hsa-mir-6514, hsa-mir-6515, hsa-mir-6516, hsa-mir-6529, hsa-mir-653, hsa-mir-655, hsa-mir-658, hsa-mir-659, hsa-mir-660, hsa-mir-661, hsa-mir-663a, hsa-mir-663b, hsa-mir-664a, hsa-mir-664b, hsa-mir-665, hsa-mir-6716, hsa-mir-6719, hsa-mir-6721,
hsa-mir-6726, hsa-mir-6727, hsa-mir-6728, hsa-mir-6730, hsa-mir-6731, hsa-mir-6732, hsa-mir-6733, hsa-mir-6734, hsa-mir-6735, hsa-mir-6736, hsa-mir-6737, hsa-mir-6738, hsa-mir-6739, hsa-mir-6740, hsa-mir-6741, hsa-mir-6742, hsa-mir-6743, hsa-mir-6745, hsa-mir-6746, hsa-mir-6747, hsa-mir-6748, hsa-mir-6749, hsa-mir-675, hsa-mir-6750, hsa-mir-6751,
hsa-mir-6752, hsa-mir-6753, hsa-mir-6754, hsa-mir-6755, hsa-mir-6756, hsa-mir-6757, hsa-mir-6758, hsa-mir-6759, hsa-mir-6760, hsa-mir-6761, hsa-mir-6762, hsa-mir-6763, hsa-mir-6764, hsa-mir-6766, hsa-mir-6768, hsa-mir-6769a, hsa-mir-6769b, hsa-mir-6770-1, hsa-mir-6770-2, hsa-mir-6770-3, hsa-mir-6771, hsa-mir-6773, hsa-mir-6774, hsa-mir-6775, hsa-mir-6776,
hsa-mir-6777, hsa-mir-6779, hsa-mir-6780a, hsa-mir-6780b, hsa-mir-6781, hsa-mir-6782, hsa-mir-6783, hsa-mir-6784, hsa-mir-6785, hsa-mir-6786, hsa-mir-6787, hsa-mir-6789, hsa-mir-6790, hsa-mir-6791, hsa-mir-6792, hsa-mir-6793, hsa-mir-6794, hsa-mir-6796, hsa-mir-6797, hsa-mir-6798, hsa-mir-6799, hsa-mir-6800, hsa-mir-6801, hsa-mir-6802, hsa-mir-6803,
hsa-mir-6804, hsa-mir-6805, hsa-mir-6806, hsa-mir-6808, hsa-mir-6809, hsa-mir-6810, hsa-mir-6811, hsa-mir-6812, hsa-mir-6813, hsa-mir-6814, hsa-mir-6815, hsa-mir-6816, hsa-mir-6817, hsa-mir-6818, hsa-mir-6819, hsa-mir-6820, hsa-mir-6821, hsa-mir-6822, hsa-mir-6823, hsa-mir-6824, hsa-mir-6825, hsa-mir-6826, hsa-mir-6827, hsa-mir-6828, hsa-mir-6829,
hsa-mir-6830, hsa-mir-6831, hsa-mir-6832, hsa-mir-6833, hsa-mir-6834, hsa-mir-6836, hsa-mir-6837, hsa-mir-6838, hsa-mir-6839, hsa-mir-6840, hsa-mir-6841, hsa-mir-6842, hsa-mir-6843, hsa-mir-6844, hsa-mir-6845, hsa-mir-6846, hsa-mir-6847, hsa-mir-6848, hsa-mir-6849, hsa-mir-6850, hsa-mir-6851, hsa-mir-6852, hsa-mir-6853, hsa-mir-6854, hsa-mir-6855,
hsa-mir-6856, hsa-mir-6857, hsa-mir-6859-1, hsa-mir-6859-3, hsa-mir-6859-4, hsa-mir-6860, hsa-mir-6861, hsa-mir-6862-1, hsa-mir-6862-2, hsa-mir-6863, hsa-mir-6864, hsa-mir-6865, hsa-mir-6866, hsa-mir-6867, hsa-mir-6868, hsa-mir-6869, hsa-mir-6870, hsa-mir-6871, hsa-mir-6872, hsa-mir-6873, hsa-mir-6874, hsa-mir-6875, hsa-mir-6876, hsa-mir-6877, hsa-mir-6878,
hsa-mir-6879, hsa-mir-6880, hsa-mir-6882, hsa-mir-6883, hsa-mir-6884, hsa-mir-6885, hsa-mir-6886, hsa-mir-6887, hsa-mir-6888, hsa-mir-6889, hsa-mir-6892, hsa-mir-6893, hsa-mir-6894, hsa-mir-6895, hsa-mir-7-1, hsa-mir-7-3, hsa-mir-708, hsa-mir-7106, hsa-mir-7107, hsa-mir-7108, hsa-mir-7109, hsa-mir-711, hsa-mir-7110, hsa-mir-7111, hsa-mir-7112,
hsa-mir-7113, hsa-mir-7150, hsa-mir-7151, hsa-mir-7152, hsa-mir-7153, hsa-mir-7155, hsa-mir-7157, hsa-mir-7161, hsa-mir-759, hsa-mir-760, hsa-mir-761, hsa-mir-762, hsa-mir-769, hsa-mir-770, hsa-mir-7703, hsa-mir-7704, hsa-mir-7705, hsa-mir-7843, hsa-mir-7845, hsa-mir-7847, hsa-mir-7848, hsa-mir-7850, hsa-mir-7851, hsa-mir-7853, hsa-mir-7854,
hsa-mir-7855, hsa-mir-7973-2, hsa-mir-7974, hsa-mir-7976, hsa-mir-7977, hsa-mir-7978, hsa-mir-8055, hsa-mir-8059, hsa-mir-8062, hsa-mir-8063, hsa-mir-8064, hsa-mir-8066, hsa-mir-8067, hsa-mir-8070, hsa-mir-8071-1, hsa-mir-8071-2, hsa-mir-8072, hsa-mir-8074, hsa-mir-8075, hsa-mir-8077, hsa-mir-8078, hsa-mir-8085, hsa-mir-8087, hsa-mir-8089, hsa-mir-8485,
hsa-mir-873, hsa-mir-876, hsa-mir-877, hsa-mir-885, hsa-mir-887, hsa-mir-889, hsa-mir-9-1, hsa-mir-9-2, hsa-mir-9-3, hsa-mir-922, hsa-mir-92a-1, hsa-mir-92b, hsa-mir-93, hsa-mir-933, hsa-mir-935, hsa-mir-936, hsa-mir-937, hsa-mir-938, hsa-mir-939, hsa-mir-940, hsa-mir-941-1, hsa-mir-941-2, hsa-mir-941-3, hsa-mir-941-4, hsa-mir-941-5,
hsa-mir-942, hsa-mir-943, hsa-mir-944, hsa-mir-95, hsa-mir-9718, hsa-mir-98, hsa-mir-9898, hsa-mir-9900, hsa-mir-9986, hsa-mir-99a
